serotonin secretion by platelet
Gallus gallus, Gene Ontology annotations

The regulated release of serotonin by a platelet or group of platelets.

Identifier: GO:0002554
Parent terms: is a serotonin secretion involved in inflammatory response; is a establishment of localization in cell; is a exocytic process; part of platelet degranulation
Aspect: biological process
Evidence codes: ISS sequence or structural similarity

Genes annotated directly (1):
- SYK (spleen associated tyrosine kinase): involved in, ISS
